Organism: Homo sapiens
Source: Harmonizome dataset GO Biological Process Annotations 2025
Set type: biological process
Association: gene-biological process associations from curated gene annotations
Measurement: association by literature curation

Genes (13):
ATP7A, DDC, HNMT, MAOA, NPR2, OAZ2, RAI1, SLC22A3, SLC25A21, SLC29A4, SRMS, SULT1B1, TRH

Gene list: biogenic amine metabolic process
Link: http://amigo.geneontology.org/amigo/term/GO:0006576
